protein-arginine omega-N asymmetric methyltransferase activity
Candida tropicalis MYA-3404, Gene Ontology annotations

Catalysis of the addition of a second methyl group to methylated peptidyl-arginine. Methylation is on the same terminal nitrogen (omega nitrogen) residue that was previously methylated, resulting in asymmetrical peptidyl-N(omega),N(omega)-dimethylated arginine residues.

Identifier: GO:0035242
Synonyms: protein arginine omega-N asymmetric methylase activity; protein arginine omega-N asymmetric methyltransferase activity
Parent terms: is a protein-arginine N-methyltransferase activity
Aspect: molecular function
Evidence codes: IEA electronic annotation

Genes annotated directly (1):
- HMT1 (protein-arginine omega-N methyltransferase): enables, IEA
